# JDP2

Organism: Homo sapiens
Source: Harmonizome dataset Pathway Commons Protein-Protein Interactions
Set type: interacting protein
Association: protein-protein associations from low-throughput or high-throughput protein-protein interaction data
Measurement: association by data aggregation

Jun dimerization protein 2.  (NCBI Entrez Gene Database, 122953)

Genes (27):
CREBBP, ATF7, HDAC4, ATF2, VARS1, UBC, MAPK14, ELAVL1, EP300, IRF2BP1, HDAC1, KAT2B, GTF2H1, PGR, MAPK9, JUN, EEF1A1, SNW1, MAPK8, HDAC6, JUND, EEF1G, HDAC10, EEF1D, JUNB,
HDAC5, RPLP0

Link: http://www.ncbi.nlm.nih.gov/gene/122953
